oocyte development
Homo sapiens, Harmonizome dataset GO Biological Process Annotations 2015

The process whose specific outcome is the progression of an oocyte over time, from initial commitment of the cell to its specific fate, to the fully functional differentiated cell. (Gene Ontology, GO_0048599)

Link: http://amigo.geneontology.org/amigo/term/GO:0048599
Set type: biological process

Genes (11):
- ATM (ATM serine/threonine kinase)
- STRA8 (stimulated by retinoic acid 8)
- WNT4 (Wnt family member 4)
- ZGLP1 (zinc finger GATA like protein 1)
- YBX2 (Y-box binding protein 2)
- ZP3 (zona pellucida glycoprotein 3)
- FIGLA (folliculogenesis specific bHLH transcription factor)
- CTNNB1 (catenin beta 1)
- INHBB (inhibin subunit beta B)
- DMRT1 (doublesex and mab-3 related transcription factor 1)
- BCL2 (BCL2 apoptosis regulator)
